pulmonary neuroendocrine tumor
Homo sapiens, Rat Genome Database disease ontology annotations

Identifier: DOID:5410
Parent terms: is a lung cancer
Evidence codes: IEP expression pattern

Genes annotated directly (2):
- RNASET2 (ribonuclease T2): IEP PMID:29763721
- SRSF2 (serine and arginine rich splicing factor 2): IEP PMID:23518498
